visual system development (GO:0150063)
Mus musculus, miEAA, GO Annotations indirect mature

microRNAs (2):
mmu-miR-297a-5p, mmu-miR-15a-5p
